left ventricular cardiac muscle tissue morphogenesis
Mus musculus, Gene Ontology annotations

The process in which the anatomical structures of left cardiac ventricle muscle are generated and organized.

Identifier: GO:0003220
Synonyms: left ventricular myocardium morphogenesis
Parent terms: is a ventricular cardiac muscle tissue morphogenesis; part of cardiac left ventricle morphogenesis
Aspect: biological process
Evidence codes: IMP mutant phenotype

Genes annotated directly (6):
- Ryr2 (ryanodine receptor 2, cardiac): acts upstream of or within, IMP PMID:17431507
- Naglu (alpha-N-acetylglucosaminidase (Sanfilippo disease IIIB)): acts upstream of or within, IMP PMID:26147524
- Ednra (endothelin receptor type A): involved in, IMP PMID:20929948
- Smad4 (SMAD family member 4): involved in, IMP PMID:16151019
- Bcl2l13 (BCL2 like 13): acts upstream of or within, IMP (part of response to hydrostatic pressure) PMID:39580803
- Klk1b1 (kallikrein 1-related peptidase b1): acts upstream of or within, IMP (results in morphogenesis of heart left ventricle) PMID:11226291
